Organism: Saccharomyces cerevisiae S288C
Source: Gene Ontology annotations
Aspect: biological process
Evidence codes: IDA direct assay; IMP mutant phenotype; ISA sequence alignment

Genes annotated directly (5):
- HMLALPHA1 (transcriptional co-activator mating type protein alpha): involved in, ISA PMID:7034964
- MCM1 (transcription factor MCM1): involved in, IDA PMID:9121436
- MATALPHA1 (transcriptional co-activator mating type protein alpha): involved in, IMP PMID:6337727
- MATALPHA2 (homeodomain mating type protein alpha2): involved in, IDA PMID:15598821; IDA PMID:9121436
- HMRA1 (Hmra1p): involved in, IDA PMID:15598821; IDA PMID:1977088

Complexes and other annotated entities (2):
- Mating-type MATalpha2-MATa1 complex: involved in, IDA PMID:15598821
- Mating-type MATalpha2-MCM1 complex: involved in, IDA PMID:9121436

Further genes annotated to more specific terms (3):
DIG1, DIG2, STE12

GO term: regulation of mating-type specific transcription, DNA-templated
Any mating-type specific process that modulates the frequency, rate or extent of cellular DNA-templated transcription.
Identifier: GO:0007532
Synonyms: mating-type specific transcriptional control; regulation of mating-type specific transcription, DNA-dependent
Parent terms: is a regulation of DNA-templated transcription; is a mating type determination
Child terms with annotated genes: negative regulation of mating-type specific transcription, DNA-templated (3); positive regulation of mating-type specific transcription, DNA-templated (2)
